# Negative Regulation of Receptor Signaling Pathway via STAT (GO:1904893)

Organism: Homo sapiens
Source: Enrichr library GO Biological Process 2026
Set type: genes annotated to a Gene Ontology biological process
Resource: http://www.geneontology.org/

Genes (22):
ADIPOR1, BCL3, CAV1, CISH, CLEC12B, GBP7, HGS, LEPROT, NF2, PIAS1, PIAS2, PIAS3, PIAS4, PPARG, PTPN2, PTPRC, PTPRT, SH2B3, SOCS1, SOCS2, SOCS3, VHL
